immunodeficiency 66
Xenopus tropicalis, Alliance of Genome Resources disease annotations

A primary immunodeficiency disease characterized by onset in infancy of recurrent bacterial infections and defective immune cell migration and chemotaxis primarily in neutrophils although other cell types may also be affected that has material basis in homozygous or compound heterozygous mutation in the MKL1 gene on chromosome 22q13.1-q13.2.

Identifier: DOID:0111998
Synonyms: IMD66; MRTFA-RELATED CONDITION
Parent terms: is a autosomal recessive disease; is a primary immunodeficiency disease
Evidence codes: IEA electronic annotation

Associated genes (1):
- mrtfa (myocardin related transcription factor A): implicated via orthology, IEA based on MRTFA (Hsa)
